microRNA set: GTP-dependent protein kinase activity (GO:0034211)
Species: Homo sapiens
Database: miEAA, GO Annotations indirect mature

microRNAs (4):
hsa-miR-205-5p hsa-miR-335-5p hsa-miR-582-3p hsa-miR-582-5p
